Organism: Homo sapiens
Source: miEAA, GO Annotations mature

microRNAs (1):
hsa-miR-126-3p

microRNA set: positive regulation of vasculature development (GO:1904018)
